PMC9044796-13048 2022 986 MOESM1 ESM.xlsx-up GSE54772
Homo sapiens, Enrichr library Rummagene signatures

Study: PMC9044796, GSE54772
Set type: gene sets mined from supplementary tables of open-access papers
Resource: https://rummagene.com/

Labelled up (612):
AASDHPPT, ABCB1, ABCB6, ABCE1, ABHD17C, ACAA2, ACBD6, ACOT13, ACOT9, ACSS1, ADAMTS16, ADAMTS8, ADAT2, ADGRB3, ADGRE1, ADGRL3, ADSL, AFDN, AFF1, AK6, AKAP14, AKAP7, AKIRIN1, ALKBH8, ALPK2,
ANAPC10, ANGEL1, ANO4, AOAH, AOC3, APAF1, APBB1IP, APH1B, APOBEC3B, APOBEC3D, APOBEC3F, APOBEC3G, APOBEC3H, APOC1, APOE, ARHGAP10, ARHGEF3, ARL2BP, ARL5B, ARMC10, ARMCX5, ARPC1A, ASB9, ASS1, ATP1B3,
ATP6V1B2, AUNIP, BAG2, BATF3, BCAS2, BCL11A, BCO1, BCOR, BEND4, BET1, BEX1, BEX2, BEX4, BID, BIRC3, BLVRA, BMP5, BMP6, BOD1, BOD1L2, BTBD3, CACHD1, CADPS2, CASP3, CCDC181,
CCDC88C, CCL2, CCL20, CCNH, CCT6A, CD200, CD47, CD83, CDC123, CDC23, CDH19, CDH6, CDIN1, CDK5RAP1, CDKAL1, CEMIP2, CEND1, CEP19, CEP70, CERS6, CFAP95, CHCHD3, CHMP2B, CHORDC1, CIPC,
CLDN12, CLTB, CLU, CMPK2, CNGB1, CNKSR2, CNKSR3, CNOT8, CNTN3, COA6, COL11A1, COL4A5, COPS6, COX7A1, CPEB1, CPNE8, CPOX, CPSF3, CPT1C, CR2, CRLF3, CROT, CRYAB, CSE1L, CSNK1A1,
CTPS1, CTSC, CUL1, CUL2, CXCL1, CXCL14, CXCL2, CXCL3, CYB5A, CYB5R2, CYCS, CYFIP1, CYFIP2, CYP2J2, CYREN, DACH1, DARS2, DAW1, DBF4, DCAF12L1, DCAF12L2, DCAF13, DCAF6, DCLK1, DDX1,
DDX10, DDX50, DDX60, DESI1, DFFB, DHX29, DHX37, DIMT1, DIPK1B, DMD, DNAAF2, DNAI4, DNAJC19, DNM3, DNMT3B, DOCK4, DPH5, DRAM1, DRC10, DTNA, DYNC2I1, EAF2, EBI3, EBPL, ECD,
ELOVL4, EMILIN3, EPHA5, ERCC8, ESR1, EXTL2, EYA4, FABP5, FABP5P3, FAM135A, FAM162A, FAM216A, FANCF, FASTKD2, FBXO16, FH, FKBP14, FSIP1, G3BP2, GADD45A, GALNT11, GCA, GCH1, GCLM, GCNT3,
GDAP1, GEMIN5, GGNBP2, GLRB, GLRX2, GLUL, GNG11, GNL2, GNPTAB, GPATCH4, GPM6B, GRK3, GSTM4, GTF2A1L, GTPBP4, GUCY1B1, HAPSTR1, HAVCR1, HCCS, HENMT1, HERC4, HERPUD2, HILPDA, HMOX2, HOXA1,
HSPA12A, HSPA4, HSPA4L, HSPA9, HSPBAP1, IARS1, IFIH1, IFNGR1, IFT74, IGFN1, IKZF2, IL10RB, IL18R1, IL27RA, IL6, IL7, IMPA1, IMPACT, IMPDH1, INTS13, INTS7, INVS, ISL1, ITGB8, ITPR1,
JAG1, KARS1, KCNQ2, KDELR2, KIN, KISS1R, KLK8, L3MBTL4, LANCL2, LARP1B, LDOC1, LGI2, LIPT1, LRCH4, LRFN5, LRG1, LRPPRC, LSM11, LURAP1L, LY6K, LYAR, LYPLAL1, LYRM7, LZTS1, MAB21L3,
MACIR, MAGEA1, MAGEA10, MAGEA11, MAGEA12, MAGEA2, MAGEA2B, MAGEA3, MAGEA4, MAGEA6, MAGEA8, MAGEA9, MAGEA9B, MALSU1, MAPKBP1, MARK1, MASTL, MATCAP2, MCEE, MDH2, MED27, MED28, MEF2C, MERTK, MEST,
METTL21A, METTL8, MFN1, MGARP, MGAT3, MGAT4C, MGST1, MICALL1, MIER1, MIOS, MMADHC, MNDA, MPC2, MPLKIP, MPP7, MRLN, MRPL22, MRPL47, MRPL50, MRPS18B, MTUS1, MUC3A, MUC3B, NAE1, NAMPT,
NAP1L2, NAP1L3, NAP1L5, NCAM1, NCAPG2, NCOA7, NDC1, NDUFAF5, NDUFB2, NDUFV3, NECTIN2, NEDD4L, NEXMIF, NFATC2IP, NFKBIE, NFU1, NIBAN1, NIPSNAP2, NLGN4X, NLGN4Y, NMNAT1, NOC3L, NOCT, NOL10, NOL11,
NOM1, NOP10, NOS1, NOVA1, NPM1, NPTX2, NRCAM, NRXN3, NSA2, OAS3, OCRL, OFD1, OLFML1, OPHN1, OPTN, ORC5, PAM16, PCDH19, PCDHB11, PCDHB12, PCDHB13, PCDHB5, PCDHB6, PCDHB8, PDE10A,
PDGFRL, PDHA1, PEG10, PGM3, PGR, PHACTR2, PHF21B, PHTF2, PHYHIPL, PIGH, PIGW, PIK3R3, PLA2G4C, PLCG2, PLCXD1, PLEKHG1, PLEKHH2, PNO1, POLR1A, POLR1B, POLR2H, POLR3G, POLR3GL, PON2, POU3F3,
PPARGC1B, PPFIBP2, PPIF, PPIP5K2, PPP1R9A, PPP2CA, PPP2R2A, PPP2R5A, PPP3CC, PPT1, PRADC1, PRKX, PRKY, PRPF4, PRR7, PRXL2C, PSTK, PTCRA, PTPN13, PTPRD, PTRH2, PUM2, PURG, PUS7, PXYLP1,
PYCR1, PYHIN1, PYROXD1, RAB11A, RAB39B, RAB9A, RABGAP1L, RAD50, RADX, RARS1, RASGRP1, RBM28, RBMX2, RC3H2, RCBTB2, RDH11, REPS1, REV3L, RFC4, RFESD, RFX3, RFXANK, RGS14, RGS19, RGS5,
RHEB, RHOBTB1, RHOU, RIC8B, RINT1, RNASEH1, RNF216, RNF44, ROBO1, RPL22, RPL27, RPS23, RPS6KA6, RSL1D1, RTN4IP1, RUNDC3B, RWDD2A, RXFP1, RYR2, SAAL1, SAMD5, SCAMP1, SDF2, SDHAF3, SDHB,
SEMA3A, SEMA3E, SEMA5A, SEPSECS, SF3B6, SFXN1, SH3RF1, SH3RF3, SHISA9, SHLD2, SHOC1, SIGIRR, SIX3, SKP1, SLC12A8, SLC18B1, SLC25A12, SLC25A13, SLC25A33, SLC38A6, SLC39A14, SLC39A8, SLC60A1, SLFN11, SLFN13,
SLFN5, SLIT2, SMIM17, SMIM30, SMPD2, SMURF2, SNAP91, SND1, SOCS5, SORBS2, SOX17, SOX5, SP4, SPAG17, SPP1, SPTLC3, SRA1, SRD5A1, SRP19, SRPK2, SSBP1, STAG1, STARD3NL, STK3, STK31,
STMN3, STOM, STON2, STX18, STXBP5, SUPV3L1, SYAP1, SYNGR1, SYNJ1, TAF1D, TAF4B, TBC1D31, TBCA, TBCK, TBL1X, TBL1Y, TBX15, TCF4, TENM3, TFPI2, TIMP3, TLL2, TMED9, TMEM14A, TMEM168,
TMEM200A, TMEM243, TMEM248, TMEM69, TNFRSF9, TRAPPC3, TRIM14, TRIT1, TRPM4, TRRAP, TTC39C, TTLL11, TUBGCP4, TXNDC15, UBC, UBE2E2, UBE3D, UQCC5, UQCC6, UQCRFS1, UQCRFS1P1, USP25, USP45, UTP14A, UTP14C,
UTP6, VEPH1, VSIG10L, WASF1, WDR41, WDR72, WIF1, WNT5A, WRN, WTAP, XPR1, YAE1, YWHAQ, ZBTB24, ZC3HC1, ZCCHC10, ZCCHC9, ZFR2, ZKSCAN5, ZNF107, ZNF208, ZNF22, ZNF25, ZNF280C, ZNF354A,
ZNF367, ZNF462, ZNF493, ZNF507, ZNF582, ZNF600, ZNF655, ZNF729, ZNF786, ZNF880, ZNF91, ZNF99
